# Elevated expression in medulla oblongata (brain region)

Organism: Homo sapiens
Source: Human Protein Atlas

Genes (90):
- ADAMTS15 (ADAM metallopeptidase with thrombospondin type 1 motif 15): (region enhanced, 8.8 nTPM)
- ADAMTS20 (ADAM metallopeptidase with thrombospondin type 1 motif 20): (group enriched, 3.6 nTPM)
- ADGRD2 (adhesion G protein-coupled receptor D2): (region enhanced, 5.5 nTPM)
- BHLHE23 (basic helix-loop-helix family member e23): (region enriched, 2.7 nTPM)
- CCL3 (C-C motif chemokine ligand 3): (group enriched, 1.4 nTPM)
- CRH (corticotropin releasing hormone): (region enriched, 317.5 nTPM)
- CXCL13 (C-X-C motif chemokine ligand 13): (region enhanced, 2.2 nTPM)
- CXCL9 (C-X-C motif chemokine ligand 9): (group enriched, 3.8 nTPM)
- DNAAF1 (dynein axonemal assembly factor 1): (group enriched, 7.5 nTPM)
- DRGX (dorsal root ganglia homeobox): (group enriched, 9.3 nTPM)
- ENSG00000289768: (group enriched, 1.1 nTPM)
- EVX1 (even-skipped homeobox 1): (region enhanced, 3.4 nTPM)
- FOXD3 (forkhead box D3): (region enriched, 4.2 nTPM)
- FOXI1 (forkhead box I1): (region enhanced, 1.2 nTPM)
- GCG (glucagon): (region enriched, 13.7 nTPM)
- GPX3 (glutathione peroxidase 3): (group enriched, 588.7 nTPM)
- H3C15 (H3 clustered histone 15): (group enriched, 1.9 nTPM)
- HAMP (hepcidin antimicrobial peptide): (region enhanced, 70.6 nTPM)
- HOXA1 (homeobox A1): (group enriched, 2.5 nTPM)
- HOXA2 (homeobox A2): (group enriched, 9.7 nTPM)
- HOXA3 (homeobox A3): (group enriched, 22.4 nTPM)
- HOXA4 (homeobox A4): (group enriched, 41.5 nTPM)
- HOXA5 (homeobox A5): (group enriched, 84.5 nTPM)
- HOXA6 (homeobox A6): (group enriched, 16.7 nTPM)
- HOXA7 (homeobox A7): (group enriched, 10.2 nTPM)
- HOXB2 (homeobox B2): (group enriched, 31.9 nTPM)
- HOXB3 (homeobox B3): (group enriched, 61.5 nTPM)
- HOXB4 (homeobox B4): (group enriched, 24.7 nTPM)
- HOXB5 (homeobox B5): (region enhanced, 84.4 nTPM)
- HOXB6 (homeobox B6): (group enriched, 27.6 nTPM)
- HOXB7 (homeobox B7): (group enriched, 11.5 nTPM)
- HOXC5 (homeobox C5): (group enriched, 5.9 nTPM)
- HOXC6 (homeobox C6): (group enriched, 6.9 nTPM)
- HOXD3 (homeobox D3): (group enriched, 18.6 nTPM)
- HOXD4 (homeobox D4): (group enriched, 22.8 nTPM)
- HOXD8 (homeobox D8): (group enriched, 3.3 nTPM)
- HOXD9 (homeobox D9): (group enriched, 1.1 nTPM)
- HP (haptoglobin): (region enhanced, 56.4 nTPM)
- IGHJ2 (immunoglobulin heavy joining 2): (region enhanced, 7.4 nTPM)
- IGHV1-24 (immunoglobulin heavy variable 1-24): (group enriched, 2.7 nTPM)
- IGHV1-69 (immunoglobulin heavy variable 1-69): (group enriched, 4.9 nTPM)
- IGHV3-43 (immunoglobulin heavy variable 3-43): (region enhanced, 1.5 nTPM)
- IGHV3-48 (immunoglobulin heavy variable 3-48): (group enriched, 1.5 nTPM)
- IGKV2D-28 (immunoglobulin kappa variable 2D-28): (region enhanced, 1.3 nTPM)
- IGKV6D-21 (immunoglobulin kappa variable 6D-21 (non-functional)): (region enhanced, 1.4 nTPM)
- IGLV10-54 (immunoglobulin lambda variable 10-54): (group enriched, 2.6 nTPM)
- IGLV3-10 (immunoglobulin lambda variable 3-10): (region enhanced, 3.4 nTPM)
- IGLV3-9 (immunoglobulin lambda variable 3-9): (region enriched, 1.6 nTPM)
- IGLV4-3 (immunoglobulin lambda variable 4-3): (region enhanced, 1.1 nTPM)
- IGLV4-69 (immunoglobulin lambda variable 4-69): (region enriched, 2.1 nTPM)
- IL17RE (interleukin 17 receptor E): (group enriched, 1.4 nTPM)
- IRX4 (iroquois homeobox 4): (group enriched, 1.8 nTPM)
- KRT18 (keratin 18): (group enriched, 35.3 nTPM)
- LBP (lipopolysaccharide binding protein): (region enhanced, 2.2 nTPM)
- LBX1 (ladybird homeobox 1): (group enriched, 8.1 nTPM)
- LHX5 (LIM homeobox 5): (region enhanced, 10.8 nTPM)
- LOC128092246 (uncharacterized LOC128092246): (group enriched, 3.7 nTPM)
- MSX2 (msh homeobox 2): (group enriched, 15.6 nTPM)
- NKX1-1 (NK1 homeobox 1): (region enhanced, 1.6 nTPM)
- NMS (neuromedin S): (region enhanced, 5.7 nTPM)
- NPPC (natriuretic peptide C): (group enriched, 75.9 nTPM)
- NTRK1 (neurotrophic receptor tyrosine kinase 1): (group enriched, 30.7 nTPM)
- NTS (neurotensin): (group enriched, 27.4 nTPM)
- NXPH2 (neurexophilin 2): (group enriched, 15.6 nTPM)
- ODAM (odontogenic, ameloblast associated): (region enhanced, 2.5 nTPM)
- OR11A1 (olfactory receptor family 11 subfamily A member 1): (region enhanced, 1.3 nTPM)
- OR12D1 (olfactory receptor family 12 subfamily D member 1 (gene/pseudogene)): (region enhanced, 1.0 nTPM)
- PCSK9 (proprotein convertase subtilisin/kexin type 9): (group enriched, 1.8 nTPM)
- PHOX2B (paired like homeobox 2B): (group enriched, 21.8 nTPM)
- POU4F1 (POU class 4 homeobox 1): (group enriched, 20.3 nTPM)
- POU4F2 (POU class 4 homeobox 2): (group enriched, 6.5 nTPM)
- PRDM13 (PR/SET domain 13): (group enriched, 2.1 nTPM)
- PRLH (prolactin releasing hormone): (region enhanced, 47.6 nTPM)
- PROK1 (prokineticin 1): (region enhanced, 10.7 nTPM)
- PRPH (peripherin): (group enriched, 100.9 nTPM)
- SCGB2A1 (secretoglobin family 2A member 1): (region enhanced, 7.7 nTPM)
- SLC6A5 (solute carrier family 6 member 5): (group enriched, 46.3 nTPM)
- SRP68 (signal recognition particle 68): (group enriched, 644.9 nTPM)
- STUM (stum, mechanosensory transduction mediator homolog): (region enhanced, 551.1 nTPM)
- TBX20 (T-box transcription factor 20): (group enriched, 2.8 nTPM)
- TFAP2B (transcription factor AP-2 beta): (group enriched, 8.2 nTPM)
- TFPI2 (tissue factor pathway inhibitor 2): (region enhanced, 10.0 nTPM)
- TKTL1 (transketolase like 1): (group enriched, 3.1 nTPM)
- TLX1 (T cell leukemia homeobox 1): (group enriched, 2.2 nTPM)
- TLX3 (T cell leukemia homeobox 3): (group enriched, 5.0 nTPM)
- TPBGL (trophoblast glycoprotein like): (region enhanced, 25.2 nTPM)
- TRH (thyrotropin releasing hormone): (group enriched, 131.2 nTPM)
- UCN3 (urocortin 3): (group enriched, 4.1 nTPM)
- UTS2 (urotensin 2): (group enriched, 99.2 nTPM)
- VSX2 (visual system homeobox 2): (group enriched, 2.5 nTPM)
